Disease: X-linked lymphoproliferative syndrome 2
Species: Rattus norvegicus
Database: Alliance of Genome Resources disease annotations
Description: A lymphoproliferative syndrome characterized by X-linked inheritance, immune dysregulation after viral infect that may include lymphohystiocytosis, hypogammaglobulinemia and/or splenomegaly and that has material basis in mutation in the XIAP gene on chromosome Xq25.
Identifier: DOID:0060706
Synonyms: XIAP deficiency; XIAP-RELATED DISORDER; X-LINKED LYMPHOPROLIFERATIVE DISEASE DUE TO XIAP DEFICIENCY; XLP2
Parent terms: is a lymphoproliferative syndrome; is a X-linked recessive disease
Evidence codes: IEA electronic annotation

Associated genes (1):
- Xiap (X-linked inhibitor of apoptosis): implicated via orthology, IEA based on XIAP (Hsa)
